# actin filament depolymerization

Organism: Homo sapiens
Source: Gene Ontology annotations
Aspect: biological process
Evidence codes: IBA biological aspect of ancestor; IDA direct assay; IEA electronic annotation; ISS sequence or structural similarity; NAS non-traceable author statement

Disassembly of actin filaments by the removal of actin monomers from a filament.

Genes annotated directly (12):
- CFL1 (cofilin 1): involved in, IDA PMID:11812157; NAS PMID:24052308; IEA; IBA
- CFL2 (cofilin 2): involved in, IDA PMID:19752190; IEA; ISS; IBA
- DSTN (destrin, actin depolymerizing factor): involved in, IDA PMID:11812157; IEA; IBA
- GSN (gelsolin): involved in, IDA PMID:30568254; IEA
- MICAL1 (microtubule associated monooxygenase, calponin and LIM domain containing 1): involved in, IDA PMID:21864500; IDA PMID:28230050; IEA
- MICAL2 (microtubule associated monooxygenase, calponin and LIM domain containing 2): involved in, IDA PMID:24440334; ISS; IBA; IEA
- MICAL3 (microtubule associated monooxygenase, calponin and LIM domain containing 3): involved in, IDA PMID:24440334; ISS; IBA; IEA
- PPP1R9B (protein phosphatase 1 regulatory subunit 9B): involved in, IEA
- TWF1 (twinfilin actin binding protein 1): involved in, IBA
- TWF2 (twinfilin actin binding protein 2): involved in, IBA
- VIL1 (villin 1): involved in, IDA PMID:11500485
- WDR1 (WD repeat domain 1): involved in, IBA

Identifier: GO:0030042
Synonyms: actin depolymerization
Parent terms: is a actin polymerization or depolymerization; is a protein depolymerization
